NLGN3 (Homo sapiens): relations recorded in curated interaction databases

NLGN3 interacts with ACOT2 (IntAct/BioGRID) [PMID 25464930]; AKT1 (IntAct/BioGRID) [PMID 21653829]; ALPP (IntAct/BioGRID) [PMID 25464930]; AP2A2 (IntAct/BioGRID) [PMID 25464930]; APC2 (IntAct/BioGRID) [PMID 21653829]; ATF4 (IntAct/BioGRID) [PMID 25464930]; ATXN1 (IntAct/BioGRID) [PMID 21653829]; C1QA (IntAct/BioGRID) [PMID 25464930]; C1orf122 (IntAct/BioGRID) [PMID 25464930]; CCAR2 (IntAct/BioGRID) [PMID 25464930]; CGB3 (IntAct/BioGRID) [PMID 25464930]; CGB5 (IntAct/BioGRID) [PMID 25464930]; CGB8 (IntAct/BioGRID) [PMID 25464930]; COBL (IntAct/BioGRID) [PMID 21653829]; CTSD (IntAct/BioGRID) [PMID 25464930]; CYP11A1 (IntAct/BioGRID) [PMID 25464930]; DLG2 (BioGRID/HPRD) [PMID 9278515]; DLG3 (BioGRID/HPRD) [PMID 9278515]; DLG4 (BioGRID/HPRD) [PMID 9278515]; DPEP2 (IntAct/BioGRID) [PMID 25464930]; EBPL (IntAct/BioGRID) [PMID 25464930]; EEF1A1 (IntAct/BioGRID) [PMID 25464930]; EFEMP1 (IntAct/BioGRID) [PMID 21653829]; EFS (IntAct/BioGRID) [PMID 25464930]; FANCG (IntAct/BioGRID) [PMID 25464930].
NLGN3 interacts with FBLN1 (IntAct/BioGRID) [PMID 25464930]; FHOD1 (IntAct/BioGRID) [PMID 25464930]; FKBP1A (IntAct/BioGRID) [PMID 25464930]; FLNA (IntAct/BioGRID) [PMID 25464930]; GDF15 (IntAct/BioGRID) [PMID 25464930]; GUK1 (IntAct/BioGRID) [PMID 25464930]; HID1 (IntAct/BioGRID) [PMID 25464930]; HIVEP1 (IntAct/BioGRID) [PMID 21653829]; HNRNPL (BioGRID) [PMID 28611215]; ITPRIP (IntAct/BioGRID) [PMID 25464930]; LGALS1 (IntAct/BioGRID) [PMID 25464930]; MAN2C1 (IntAct/BioGRID) [PMID 25464930]; MAP1S (IntAct/BioGRID) [PMID 25464930]; MEOX2 (BioGRID) [PMID 24722188]; MIEN1 (IntAct/BioGRID) [PMID 25464930]; MT-CO2 (IntAct/BioGRID) [PMID 25464930]; NFATC4 (IntAct/BioGRID) [PMID 25464930]; NLGN1 (IntAct/BioGRID) [PMID 28514442, 33961781]; NLGN2 (IntAct/BioGRID) [PMID 28514442, 33961781]; NLGN4X (IntAct/BioGRID) [PMID 28514442, 33961781]; NLGN4Y (IntAct/BioGRID) [PMID 28514442, 33961781]; NLRX1 (IntAct/BioGRID) [PMID 28514442, 33961781]; NRDC (IntAct/BioGRID) [PMID 25464930]; NRXN1 (BioGRID/HPRD) [PMID 8576240]; NRXN2 (HPRD) [PMID 8576240].
NLGN3 interacts with NRXN3 (BioGRID/HPRD) [PMID 8576240]; OAZ1 (IntAct/BioGRID) [PMID 25464930]; OR1F12P (IntAct/BioGRID) [PMID 25464930]; PICK1 (IntAct/BioGRID) [PMID 21653829]; PIK3CA (IntAct/BioGRID) [PMID 28514442, 33961781]; PIK3CB (IntAct/BioGRID) [PMID 28514442, 33961781]; PIK3R1 (IntAct/BioGRID) [PMID 28514442]; PIK3R3 (IntAct/BioGRID) [PMID 28514442, 33961781]; PKIB (IntAct/BioGRID) [PMID 25464930]; PLB1 (IntAct/BioGRID) [PMID 25464930]; PLCB4 (IntAct/BioGRID) [PMID 25464930]; PRDX2 (IntAct/BioGRID) [PMID 21988832]; PSAP (IntAct/BioGRID) [PMID 25464930]; PSG1 (IntAct/BioGRID) [PMID 25464930]; PSG11 (IntAct/BioGRID) [PMID 25464930]; PSG3 (IntAct/BioGRID) [PMID 25464930]; PSG4 (IntAct/BioGRID) [PMID 25464930]; PSG5 (IntAct/BioGRID) [PMID 25464930]; PTPRD (IntAct/BioGRID) [PMID 28514442]; QARS1 (IntAct/BioGRID) [PMID 25464930]; QPRT (IntAct/BioGRID) [PMID 25464930]; RBFOX2 (IntAct/BioGRID) [PMID 21653829]; RECQL4 (IntAct/BioGRID) [PMID 28514442, 33961781]; SPAG5 (IntAct/BioGRID) [PMID 25464930]; SPINT1 (IntAct/BioGRID) [PMID 25464930].
NLGN3 interacts with SSR4 (IntAct/BioGRID) [PMID 25464930]; TCAF2 (IntAct/BioGRID) [PMID 28514442, 33961781]; TDRD7 (IntAct/BioGRID) [PMID 21653829]; TGFBR1 (IntAct/BioGRID) [PMID 26496610]; TLE5 (IntAct/BioGRID) [PMID 21653829]; TMEM131L (IntAct/BioGRID) [PMID 28514442, 33961781]; TMEM39A (IntAct/BioGRID) [PMID 28514442, 33961781]; TNNT3 (IntAct/BioGRID) [PMID 25464930]; TPRA1 (IntAct/BioGRID) [PMID 25464930]; TRIM33 (IntAct/BioGRID) [PMID 25464930]; TXNIP (IntAct/BioGRID) [PMID 25464930]; TYK2 (IntAct/BioGRID) [PMID 28514442]; UBQLN1 (BioGRID) [PMID 26871637]; UBXN6 (IntAct/BioGRID) [PMID 25464930]; UQCRC1 (IntAct/BioGRID) [PMID 25464930]; UTP15 (IntAct/BioGRID) [PMID 28514442, 33961781]; XPR1 (BioGRID) [PMID 33961781].